# Prex2

Organism: Mus musculus
Source: miEAA, miRTarBase mature

microRNAs (15):
mmu-miR-466k, mmu-miR-703, mmu-miR-34a-5p, mmu-miR-3069-5p, mmu-miR-183-5p, mmu-miR-466i-5p, mmu-miR-466d-5p, mmu-miR-34c-5p, mmu-miR-449c-5p, mmu-miR-3470a, mmu-miR-297a-5p, mmu-miR-34b-5p, mmu-miR-449a-5p, mmu-miR-449b, mmu-miR-466l-5p
